# congenital nonbullous ichthyosiform erythroderma

Organism: Homo sapiens
Source: Harmonizome dataset HPO Gene-Disease Associations
Set type: phenotype
Association: gene-phenotype associations by mapping disease genes to disease phenotypes
Measurement: association by data aggregation

OMIM mapping confirmed by DO. [SN]. (Human Disease Ontology, DOID_1699)

Genes (11):
- GTF2H5 (general transcription factor IIH subunit 5)
- GBA1 (glucosylceramidase beta 1)
- ALOX12B (arachidonate 12-lipoxygenase, 12R type)
- ALOXE3 (arachidonate epidermal lipoxygenase 3)
- ERCC2 (ERCC excision repair 2, TFIIH core complex helicase subunit)
- ERCC3 (ERCC excision repair 3, TFIIH core complex helicase subunit)
- ABHD5 (abhydrolase domain containing 5, lysophosphatidic acid acyltransferase)
- NIPAL4 (NIPA like domain containing 4)
- SPINK5 (serine peptidase inhibitor Kazal type 5)
- POMP (proteasome maturation protein)
- CYP4F22 (cytochrome P450 family 4 subfamily F member 22)

Link: http://compbio.charite.de/hpoweb/showterm?id=HP:0007479
